Disease: metabolic dysfunction-associated steatotic liver disease
Species: Mus musculus
Database: Rat Genome Database disease ontology annotations
Description: A steatotic liver disease characterized by at least one of five specified cardiometabolic risk factors and no other discernible cause with normal to no alcohol use. The five cardiometabolic risk factors are: (1) higher than normal body mass index or waist circumference; (2) higher than normal serum glucose or glycated hemoglobin level, or type 2 diabetes; (3) higher than normal blood pressure or hypertensive treatment; (4) higher than normal plasma triglycerides or lipid lowering treatment; and (5) lower than normal plasma high-density lipoprotein cholesterol.
Identifier: DOID:0080208
Synonyms: MAFLD; MASLD; metabolic-associated fatty liver disease; metabolic dysfunction-associated fatty liver disease; metabolic dysfunction-related steatotic liver disease; NAFL
Parent terms: is a steatotic liver disease
Child terms with annotated genes: metabolic dysfunction-associated steatohepatitis (73)
Evidence codes: IAGP association of genotype and phenotype; IDA direct assay; IEP expression pattern; IMP mutant phenotype; ISO sequence orthology

Genes annotated directly (201):
- Pla2g7: ISO PMID:22112193
- Mfn2: treatment, ISO PMID:26401075
- Jak2: ISO PMID:18782535; ISO from CTD PMID:28100771
- Cyp1a2: ISO from CTD PMID:27565560
- Igf1r: susceptibility, ISO PMID:24275070
- Lepr (leptin receptor): IAGP from MouseDO; ISO PMID:22215535 | susceptibility, ISO PMID:27257426
- Atp5f1b: ISO from CTD PMID:25666834
- Nfe2l2: ISO from CTD PMID:25294219 | treatment, ISO PMID:23592516
- B3gat1: ISO from CTD PMID:24211274
- Apoh: ISO from CTD PMID:35654975
- Csf2: ISO from CTD PMID:21664615
- Lep: IAGP from MouseDO; IEP PMID:20476641; IEP PMID:30052309; 2 more
- Klb: ISO from CTD PMID:29289645
- Cat: ISO from CTD PMID:29718361
- Nos2: IEP PMID:21948338
- Nr5a2: ISO from CTD PMID:29515023
- Abcg8: disease progression, ISO PMID:23117815
- Aco1: ISO PMID:23805238
- Mlxipl: treatment, ISO PMID:26394137
- Prkaca (protein kinase, cAMP dependent, catalytic, alpha): ISO from CTD PMID:29341352
- Igf1: susceptibility, ISO PMID:24275070
- Hamp: IEP PMID:28051796; IEP PMID:29871592
- Becn1: treatment, ISO PMID:31787541
- Aldh2: ISO from CTD PMID:29718361 | susceptibility, ISO PMID:27214654 | treatment, IMP PMID:25392542; IMP PMID:31026768
- Cd163: exacerbates, ISO PMID:31027316
- Tfrc: ISO PMID:23805238
- Hp: ISO PMID:21806828
- Insr: susceptibility, IMP PMID:28468951; ISO PMID:28468951 | treatment, ISO PMID:29325294
- Ide: ISO PMID:26576191
- Idh2: severity, IMP PMID:29861476 | susceptibility, IMP PMID:31064654
- Prkce: ISO from CTD PMID:29341352
- Il4: ISO from CTD PMID:21664615
- Atp5f1a: ISO PMID:25222487
- Fgf21: ISO from CTD PMID:26797127 | severity, IEP PMID:32195457
- Abcb4: ISO from CTD PMID:20040336
- Sirt4 (sirtuin 4): ISO PMID:20651844
- Lama1: ISO from CTD PMID:21664615
- Mir155: IMP PMID:27856635; ISO PMID:27832630
- Akt1: susceptibility, ISO PMID:37525829 | treatment, ISO PMID:30186875
- Trib1: ISO from CTD PMID:35654975
- Prdx3: ISO from CTD PMID:34678374
- Pnpla3: IAGP from MouseDO; ISO from CTD PMID:18820647; ISO from ClinVar PMID:18820647; 2 more | susceptibility, ISO PMID:26740948
- Il3: ISO from CTD PMID:21664615
- Nlrp3: IAGP from MouseDO; ISO from CTD PMID:34274649
- Ins2: ISO from CTD PMID:32613381
- Mthfr (methylenetetrahydrofolate reductase): severity, ISO PMID:24488901 | susceptibility, ISO PMID:17563923
- Mir20a: ISO PMID:30030064
- Rcan2: ISO from CTD PMID:39710154
- Aldh1b1: ISO from CTD PMID:29718361
- Lpl: treatment, ISO PMID:27978932; ISO PMID:30214514
- Mrtfa: ISO from CTD PMID:33779332
- Xbp1: ISO from CTD PMID:24097666 | treatment, ISO PMID:26394137
- Serpinb2 (serine (or cysteine) peptidase inhibitor, clade B, member 2): ISO from CTD PMID:21664615
- Actb: ISO PMID:25282656
- Phyh (phytanoyl-CoA hydroxylase): treatment, ISO PMID:29031784
- Retn: ISO PMID:20560816
- Hadha: ISO PMID:24782632
- Slc22a4: treatment, ISO PMID:32429274
- Sirt1: ISO from CTD PMID:26026874 | severity, ISO PMID:20033348; ISO PMID:22902550 | treatment, ISO PMID:17498258
- Htr2b: ISO PMID:33081272
- Mmp1b: ISO from CTD PMID:21664615
- Il1rn (interleukin 1 receptor antagonist): ISO from CTD PMID:35654975 | severity, ISO PMID:22027586
- Lif: ISO from CTD PMID:21664615
- Ppargc1a: ISO PMID:21373642 | susceptibility, ISO PMID:23269818 | treatment, ISO PMID:26394137
- Ucp2: ISO PMID:18308829; ISO PMID:18543254 | treatment, ISO PMID:21359922
- Sirt3: treatment, ISO PMID:22327056
- Gpt2: IEP PMID:18710424; ISO PMID:22922605
- Ikbkg: ISO from CTD PMID:21115542
- Eif2ak1: ISO from CTD PMID:29289645
- Ngf: ISO PMID:22434756
- Cyp27b1: IEP PMID:29710028
- Gpt: IEP PMID:18710424; ISO PMID:22922605; ISO from CTD PMID:35654975 | severity, ISO PMID:24768200
- Rag2: ISO from CTD PMID:24211274
- Nampt: treatment, ISO PMID:27982256
- Adipor2 (adiponectin receptor 2): ISO PMID:17006986 | severity, ISO PMID:19422483 | susceptibility, IEP PMID:29569260; ISO PMID:25345946 | treatment, ISO PMID:25536648; ISO PMID:26770322
- Apoe (apolipoprotein E): ISO PMID:21184788
- Pdk4: ISO from CTD PMID:29289645
- Il1b: ISO PMID:27730688; ISO from CTD PMID:32613381
- Gstt1: ISO from CTD PMID:23643483
- Foxo1: treatment, ISO PMID:30186875
- Vldlr: ISO from CTD PMID:29289645
- Ar: ameliorates, IMP PMID:36555703
- Abcb1b: ISO PMID:22112382
- Pon2: treatment, ISO PMID:22536512
- Ech1: treatment, IDA PMID:31961704
- Il18: ISO PMID:20422882 | severity, ISO PMID:28660148 | treatment, ISO PMID:24006666
- Dgat2: ISO PMID:17618857 | treatment, ISO PMID:24166662; ISO PMID:26394137
- Hmgcr: ISO PMID:19913842 | disease progression, ISO PMID:23117815
- Cpt1a: ISO from CTD PMID:29289645 | treatment, IEP PMID:31211621
- Ace: ISO from CTD PMID:21664615
- Folr2: ISO from CTD PMID:30794826
- Mir34a: ISO PMID:27077736
- Rarres2: ISO PMID:23507574 | disease progression, IEP PMID:23507574
- Mlycd: treatment, ISO PMID:26394137
- Atg7: treatment, ISO PMID:31787541
- Slc22a5: treatment, ISO PMID:32429274
- Gstp1: ISO from CTD PMID:23643483
- Ggt1: ISO PMID:23730648
- Met (met proto-oncogene, receptor tyrosine kinase): disease progression, IMP PMID:24845607
- Prkca: ISO from CTD PMID:29341352
- Ahr (aryl-hydrocarbon receptor): IMP PMID:23508103; ISO from CTD PMID:29416063
- Htr2a (5-hydroxytryptamine (serotonin) receptor 2A): ISO PMID:33081272 | treatment, IDA PMID:35732081
- Sod2 (superoxide dismutase 2, mitochondrial): ISO PMID:15094225 | treatment, IEP PMID:24597775
- Pten: ISO from CTD PMID:26023714
- Gpam: treatment, ISO PMID:26394137
- Srebf1: ISO from CTD PMID:23603006 | disease progression, IEP PMID:29173234 | treatment, ISO PMID:26394137
- Ccl5: ISO PMID:27639593 | disease progression, ISO PMID:27639593 | treatment, ISO PMID:27639593
- Cyp2e1: IMP PMID:26703967; ISO from CTD PMID:26428356 | treatment, IEP PMID:28458161; ISO PMID:25317811
- Cobll1: ISO from CTD PMID:35654975
- Tnfrsf1b: ISO from CTD PMID:20353583
- Apoa1: treatment, IMP PMID:26420354
- Adrb3: ISO PMID:15318095
- Aldh1a1 (aldehyde dehydrogenase family 1, subfamily A1): ISO from CTD PMID:29718361
- Mttp: ISO PMID:15094225; ISO from CTD PMID:35654975
- Mir200b: severity, IEP PMID:20548288; IEP PMID:22561871
- Adipoq: IEP PMID:19606393; ISO PMID:15239085; ISO from CTD PMID:20415685; 3 more | disease progression, ISO PMID:18713296 | susceptibility, ISO PMID:22269154; ISO PMID:26042596
- Pklr: treatment, ISO PMID:26394137
- Ldlr (low density lipoprotein receptor): ISO from CTD PMID:20938947
- Nr1h4: IMP PMID:29743187; ISO from CTD PMID:29142166 | disease progression, ISO PMID:23117815 | severity, IMP PMID:12971955 | susceptibility, IMP PMID:23700488 | treatment, ISO PMID:30257410
- Abcb1a: ISO PMID:22112382
- Acacb: treatment, ISO PMID:26394137
- Tnf: ISO PMID:19034968; ISO from CTD PMID:32613381 | severity, ISO PMID:25894568 | treatment, ISO PMID:25219124
- Prkcd: ISO from CTD PMID:29341352
- Sirt6: treatment, ISO PMID:21373642
- Pemt: ISO from CTD PMID:29416063
- Krt18: ISO PMID:29989845; ISO PMID:30089409 | disease progression, ISO PMID:30149902; ISO PMID:30839434
- Aldh4a1: ISO from CTD PMID:29718361
- F2: ISO from CTD PMID:22841818
- Ptgs2 (prostaglandin-endoperoxide synthase 2): treatment, IMP PMID:26723251
- Tff3: IEP PMID:31211621; IMP PMID:31211621 | treatment, IDA PMID:31211621
- Gsr: treatment, ISO PMID:24622831
- Tm6sf2: ISO from CTD PMID:24531328
- Pparg: ISO from CTD PMID:35654975
- Trib3 (tribbles pseudokinase 3): ISO from CTD PMID:29289645
- Fgfr1 (fibroblast growth factor receptor 1): severity, IEP PMID:32195457
- Cd14: ISO from CTD PMID:20353583
- Scd1: treatment, ISO PMID:26394137
- Ppard: ISO from CTD PMID:16574099
- Mapk8: ISO PMID:27909723 | treatment, ISO PMID:24404139
- Prf1: ISO from CTD PMID:24211274
- Tlr9 (toll-like receptor 9): IEP PMID:28687713
- G6pc1 (glucose-6-phosphatase catalytic subunit 1): IMP PMID:30100243 | treatment, IEP PMID:27840945
- Cxcl10: treatment, IMP PMID:28824718
- Igfbp7: ISO PMID:31805951 | disease progression, ISO PMID:35312185; ISO PMID:36034446 | treatment, IMP PMID:31397492
- Cd36: IEP PMID:21216282; IMP PMID:24280415
- Ca3: ISO PMID:35108454
- Fasn: treatment, ISO PMID:26394137
- Ezh2: ISO PMID:24351808
- Il6: ISO PMID:18510618; ISO PMID:27730688
- Ccr2: susceptibility, ISO PMID:26591766
- Adh4: ISO from CTD PMID:29718361
- Nqo1: ISO from CTD PMID:29289645 | treatment, ISO PMID:28932253
- Ppara: ISO from CTD PMID:23603006 | treatment, IEP PMID:31211621
- Ppargc1b: treatment, ISO PMID:26394137
- Stat3: ISO PMID:18782535
- Cyp17a1: ISO from CTD PMID:15706422
- Samm50: ISO PMID:26740948
- Stc2: ISO from CTD PMID:24097666
- Col1a1: treatment, IDA PMID:23703580; ISO PMID:17241878
- Irs1 (insulin receptor substrate 1): ISO PMID:20846698
- Gstm1 (glutathione S-transferase, mu 1): ISO from CTD PMID:23643483
- G6pdx: treatment, ISO PMID:20211032
- Fas: ISO from CTD PMID:23127599
- Alox15: IMP PMID:20967760
- Serpine1: ISO PMID:25091195
- Adamts13: ISO PMID:19652891
- Acadvl: treatment, ISO PMID:22569299; ISO PMID:23076603
- Tgfb1 (transforming growth factor, beta 1): ISO from CTD PMID:21664615
- Fto: ISO PMID:23329013; ISO from CTD PMID:35654975
- C1qc (complement component 1, q subcomponent, C chain): ISO from CTD PMID:35789393
- Gstk1: treatment, ISO PMID:28849192
- Gnmt: ISO from CTD PMID:31086990
- Ahcy (S-adenosylhomocysteine hydrolase): ISO from CTD PMID:29127188
- Il13: ISO PMID:18802068
- Azgp1: treatment, ISO PMID:27982256
- Tg: sexual dimorphism, ISO PMID:30016121
- Tlr4: ISO PMID:23301938 | severity, IMP PMID:22253482 | treatment, ISO PMID:25413054
- Sirt2: treatment, ISO PMID:22327056
- Acadm: treatment, ISO PMID:23076603
- Tlr2: sexual dimorphism, ISO PMID:33770523
- Tnfaip3: severity, IMP PMID:27253414
- Scarb1: ISO from CTD PMID:23127599
- Irs2: ISO PMID:20846698
- Vdr: IEP PMID:27245430; ISO PMID:27245430 | treatment, IMP PMID:27245430
- Mir22: severity, IEP PMID:32195457 | treatment, IMP PMID:32195457
- Abcc2: ISO from CTD PMID:29341352 | severity, ISO PMID:18926681
- Ccl2 (C-C motif chemokine ligand 2): ISO PMID:25813056 | severity, ISO PMID:24927058
- Esr1: ISO from CTD PMID:34274649
- Rdx (radixin): ISO from CTD PMID:29341352
- Mir122 (microRNA 122): ISO PMID:35769889
- Gpx1: treatment, IDA PMID:24597775
- Hfe: ISO PMID:9453491
- Creb1: treatment, IEP PMID:28770225
- Il10: severity, ISO PMID:25894568
- Abcc3: ISO PMID:22112382
- Acaca (acetyl-Coenzyme A carboxylase alpha): treatment, ISO PMID:26394137
- Ifi30: ISO from CTD PMID:35654975
- Il1a: ISO from CTD PMID:21664615
- Nts: ISO PMID:35769889
- Abcg5 (ATP binding cassette subfamily G member 5): disease progression, ISO PMID:23117815
- Flna: ISO from CTD PMID:37740811

Genes annotated directly: IAGP from MouseDO (5):
- Aldh1l2 (aldehyde dehydrogenase 1 family, member L2)
- Iigp1c (interferon inducible GTPase 1C)
- Pgrmc1 (progesterone receptor membrane component 1)
- Ppdpf (pancreatic progenitor cell differentiation and proliferation factor)
- Sidt2 (SID1 transmembrane family, member 2)

Shown not to apply (1):
- Il1b : no association, ISO PMID:27730688

Further genes annotated to more specific terms (45):
Abca1 Acer3 Acta2 Adra2a Amfr Atg12 Atg5 Birc3 Bnip3l Cd68 Chit1 Cldn1 Cyp27a1 Cyp7a1 Gpbar1 Hspa5 Icam1 Ifng Irf5 Kif12 Mc4r Mcl1 Mir21a Mir221 Mir222
Mir223 Mmp13 Mmp9 Myd88 Nfkb1 Nox4 Nwd1 Pck1 Pdgfrb Pink1 Prkn Ripk3 Serpinf1 Smad4 Sod1 Timp1 Txnip Ubd Ulk1 Vwf
